microRNA set: AUCAAAG
Species: Rattus norvegicus
Database: miEAA, miRBase Seed family mature

microRNAs (1):
- rno-miR-291a-5p
